Hypoplastic facial bones
Homo sapiens, DisGeNET, all sources

UMLS: C1846438
Class: Finding

Score 0.1 to 0.3 (6):
- LMNA (lamin A/C)
- PTCH1 (patched 1)
- FIG4 (FIG4 phosphoinositide 5-phosphatase)
- ZMPSTE24 (zinc metallopeptidase STE24)
- DYM (dymeclin)
- CEP120 (centrosomal protein 120)
